Organism: Homo sapiens
Source: Enrichr library Rummagene signatures
Set type: gene sets mined from supplementary tables of open-access papers
Resource: https://rummagene.com/

Labelled down (1049):
SGMS1, UBXN11, ADGRG5, PLXND1, SEC31B, PRAM1, CCDC97, GAS7, VPS53, RXYLT1, BCL3, SMURF2, COX4I1, RAB27B, TBC1D2B, H2BC18, MRPS33, TRMT11, EYA3, CCNL1, IRAK2, INTS8, AKNA, SIPA1, CDR2L,
CXCL3, DNAJC9, BCL2L11, AEBP2, TNFSF8, RET, FCGR2A, NOM1, SLCO2A1, IL6R, CYP2E1, GPR141, RAB1A, SYT15, SH3RF1, PDP2, PIGU, RNASE3, DENND10, KCNG2, RNASE2, UBA7, SLC17A9, BHLHE40, PLXNC1,
INPP5B, XYLT1, IQSEC1, ITGB4, NCF4, RNF24, DUSP6, STK24, SLC39A13, TBC1D14, SIRT7, SLC18A2, FOSL2, RPUSD3, TRIOBP, ARHGEF18, VPS8, PHF8, RAD23A, KIF3C, SDCCAG8, TGFBR1, IRS2, MAP3K1, CERK,
NFE2L1, BRI3BP, UBR4, RAP1A, IL1RAP, ATE1, SUPT16H, HNRNPF, GPR135, ACVR1B, PTPN14, INPP5A, USP20, DRAM1, SPIN1, TPM4, RELCH, DAP, MSI2, KRI1, CXXC5, PRMT7, HEXA, IRF8, TXNRD2,
CAMK2G, BANK1, TMTC2, DNAJA2, ACTG1, SLC45A4, TBXAS1, HIPK2, TSPAN14, FMNL3, SH3BP2, PRKD2, PHLPP1, MYO9B, MRPS15, TNFRSF1A, FAM78A, PIK3CG, FOXP1, RNF166, ARMC7, PXN, SCAMP2, DUSP22, AMN1,
RCBTB2, BPI, PTEN, TYW1, PLEC, SLC66A1, GNAI1, TM6SF1, SERINC5, ACADSB, SUFU, MEF2C, TRAPPC9, CTBP2, GNB5, HIVEP3, UBE2S, RIN3, SKI, FLI1, GLRB, HPS3, RAD51B, STXBP5, FUT7,
PARL, RHOU, NECTIN2, ISY1, DLK1, AFAP1, RAP1GDS1, SPATC1, RBPJ, MYO1G, EFHD2, GMFG, SLCO5A1, INPP4A, DDIT4, FGGY, HS3ST1, ZNRF3, PTPRC, WSB1, MX1, LTB4R, MS4A3, INTS1, PDE4D,
GNA12, PFKFB3, DUSP3, CTSG, PRDM10, MCU, KLHL23, ARID3B, MBP, ZNRF2, TYROBP, MRPS18A, ATG16L2, HPCAL1, ST14, PTK2, HIVEP1, SNAI1, RPF2, TNFRSF1B, ARHGEF2, CLN8, MSN, MSL2, FCGRT,
NMT1, ARAP1, TACC1, CPXM1, ADGRE2, ANKRD44, AP4S1, LGSN, NCF1B, CCM2, STT3B, HDGF, MAPKAPK3, DGKZ, SETD2, SPI1, PRSS12, PSCA, EXOC6, ARHGAP25, RPS14, DPH3P1, ASAP1, POMGNT2, LEPROTL1,
ELL, ZMAT3, TBC1D7, HHEX, CDH3, MYB, KLF7, RPL39L, PDE8A, HNRNPM, TRIO, TK2, MACROH2A1, RALGAPA2, MRPL53, SYTL1, FOXN3, FAM76B, NFXL1, CEACAM4, AKIRIN2, GNA15, USP36, PHF20, JARID2,
IFNAR2, TEC, ANXA11, CTNNBIP1, SMOX, PTPRG, AK2, ME1, PLEKHO1, TPST2, PRKCD, LYRM4, EAPP, KLHDC4, RAB43, ZNF267, ATAD1, PRKCA, FOS, CEP68, MRPS9, NFRKB, NFKBID, ZSWIM6, AFG1L,
ALOX5, NCF1C, AZIN1, GARRE1, ST6GALNAC3, TBKBP1, SPRY1, NLRC5, ELF4, TBC1D22B, MAP1LC3B, TNRC18, ZC3H3, RPN1, SUN1, LUZP1, MANBAL, IL16, MKLN1, CALHM6, TAOK3, KCTD12, TRIM8, PRKACB, SFMBT2,
HK2, MYL12B, NFATC3, TSPAN32, TPM3, GRK5, PCNT, ZFAND2A, ZSWIM4, PIK3R1, PNP, TMED10, TIGD5, NIF3L1, MAP3K5, KAT6B, ATP10D, USP15, OSM, PLCG2, ERC1, MRC2, PTPN1, SYNJ2, NEDD9,
RUMY2, ARRB1, RCSD1, IL17RA, SLC31A2, HMGN1, CEP41, ARHGAP4, NAA38, GHRL, TNFRSF10B, ZBTB16, TSKU, MLF2, MYLIP, CTIF, TRIB1, SDE2, PRR5L, KCNIP1, PCMTD1, SEC14L1, RAP2B, DEDD, BTBD19,
MAFG, GNG2, FNTB, WT1, CRACR2A, WDR1, CELF2, ZCCHC14, MXI1, NCF2, DPYSL2, DNAH14, ATPSCKMT, HES1, PDCD10, UCK2, DNM2, RNF19B, ARPP19, OAF, ZFYVE28, ITPR1, ST6GAL1, CLIP2, OGDH,
DYM, MPPE1, GET1, SYTL2, SLC39A11, THOC1, CREB3L1, TP53I11, CYRIB, KDR, AP4E1, ARHGAP30, NOTCH2, CMIP, PHF19, SSH2, CACNA1C, PTPRE, CHD8, SIGLEC14, FGR, LAPTM5, MBOAT1, DUS2, NTNG2,
MAP3K8, FXN, RBM38, ZNF516, PPM1L, TYW1B, CLTC, TRIM14, CUEDC1, RSRC1, TNFRSF10A, CALR, UHRF1, CXCL2, SLC2A14, ATP9B, IPCEF1, GPRC5C, DRC7, PDGFC, SIGLEC5, FNDC3B, PPCDC, SCFD2, KCNAB2,
ELMO1, PAFAH2, PPM1F, CPD, XRCC1, MYO18B, ANAPC7, KLHL6, BANP, AP5B1, CD33, DYNC1I2, VAPA, MRTFA, PGS1, ME3, CAPZB, TREM1, ETV6, PALD1, CTNND1, PCM1, RPTOR, YEATS2, ZFHX3,
PPP1R9B, SLC38A12, RAB37, SLC9A1, RAB7A, EIF4A2, FGFR1, EMILIN2, MAP1S, ANKRD33B, CAPG, CALM2, CSRNP1, PDCL, CHCHD6, SLA, RAB10, PNRC1, PCYT1A, POLR1A, FCGR1BP, HIP1, ABCA2, ACSL1, LAMTOR1,
RUNX2, VDAC3, UNK, H3-5, USP4, DPH3, ECE1, SCPEP1, SRXN1, MOB3A, CYTL1, SOCS3, NABP1, ALAS1, MEF2A, GTF2IRD2, PPIL3, LAX1, LAIR1, ZNF445, LCP2, NFE2, RASSF5, IL10RA, TM7SF3,
CABLES1, IDE, XBP1, SRGN, OLIG1, SLC25A24, F11R, NEK1, IFNGR1, MAP3K3, RPS6KL1, LGALSL, CYTH4, PTCH1, MX2, CDK5RAP3, RHOG, VASP, LMNA, TM9SF2, HSH2D, C1QTNF4, IL17RE, ERG, SAXO6,
RALGDS, MED12L, NEK4, HM13, USP3, ZFP64, RAB33B, CYBB, FBXL4, ZYX, GRB2, IMPA2, AKR1A1, SLC35B1, PLD1, CERS6, ENTPD7, NLN, TAPBPL, TNFRSF10D, SNRPD1, PITPNC1, PLAC8, ALKBH3, NEK11,
DUSP1, CLEC4D, BTG2, THEMIS2, WBP1L, RALGPS1, ADGRE5, CUX2, TRPS1, ELK3, TADA3, CXCL1, AP1S2, SLBP, PLCB1, WAPL, CTDP1, LMAN2, ALS2, ENO1, TRAF3IP3, BABAM2, TFAP2E, HERC1, SLC25A28,
MACC1, RSU1, FAM53B, ASXL2, ADA, HCST, DENND3, ZDHHC14, DMWD, PCSK6, ABTB2, RNF38, AVIL, ANKS1A, CDT1, IGF1R, EEPD1, ISY1-RAB43, CD82, NFAM1, PLPP3, FURIN, SIGLEC6, AFMID, ST8SIA4,
PREX1, MOB2, RXRA, FMNL1, CCDC71, PTPN6, CIITA, CSF1R, CTSD, H3-3A, TNNI3K, STK32B, PIK3C2B, LRRC8D, LMO2, MGLL, YWHAG, FHIT, SLC2A3, ELF2, GOLPH3, LNX1, SURF6, ZFAT, ARHGAP22,
CD47, DNAJC5B, DEPDC1B, GLIPR2, LYN, COMMD8, DUSP5, CTPS1, HVCN1, INPP5F, NAPG, DSTN, RUNX3, LRTOMT, CPT1A, DCAF12, ITPK1, NFE2L2, USP6NL, CHURC1-FNTB, TBC1D16, NANS, ESCO1, RASL11B, CTDSPL,
TGIF1, CKAP2L, PPP3CA, ST18, TRAF1, SLC22A16, DAD1, PARVG, ANKRD13D, CCND3, LBR, SH3BP5, ALDH2, SMAD6, MYO7A, IQGAP2, GALNT6, GFOD1, CDK6, GALNT3, ADRA2A, CHST11, TMEM94, CYB561, RNF130,
BTRC, MYO18A, SLC7A1, FOXK2, MBNL2, MTSS1, FCGR1A, UBTD1, ADORA3, NEDD4, PLEKHG3, VPS13D, RUMY1, CBFA2T3, AGTRAP, WDR26, MTDH, SH3PXD2A, HPSE, CTNNB1, KIF26B, ZNF438, TNFRSF10C, SH3RF3, LIMS1,
ITGB2, ANKH, BTG3, SLC6A6, PARD3, SHISAL2A, ARHGEF10, SPTBN1, ACP3, STN1, CAMTA1, SIPA1L3, GINS3, CPNE1, PARP8, NHERF1, NEK6, RBMS2, PSTPIP1, GCNT1, FCHSD2, TFEB, DARS1, ARHGEF3, SH3BP5L,
KLF9, SP3, CP, ST3GAL4, ABHD2, FMNL2, RAPGEF1, NT5C2, RUMY3, IGFBP7, CLEC5A, NUMB, ITPKB, CPNE2, MAVS, AP3M2, SVIL, MLXIP, SLC43A3, VPS18, LAT2, PIK3AP1, CD300A, DAAM1, BTF3,
POLA2, NUP85, ST3GAL1, STING1, SLC51A, CDC42EP3, FHIP2A, ERLIN2, HELZ, ADAM12, PPP1R27, MGMT, NCF1, TMEM131, NDUFA12, IER5, RPS6KA1, LSM3, RNLS, PHF20L1, MICAL2, RRP12, DOK2, GRAMD4, HK1,
JCAD, RRAGD, MRPL36, MYO1F, PIGV, UST, EVL, NEIL1, PIGP, ATG13, POLR2E, NOTCH1, KLF6, PITPNM2, PPP2R5C, AMPD3, DHTKD1, NUP98, TNFSF10, HRH2, TRPM2, SPINK2, STK10, PPIF, TOB1,
BCL2L1, ZNRF1, MRPL15, SMAD2, LASP1, COPB1, DHX15, JDP2, GNAI2, MAP1LC3B2, SH2B3, PTPN7, SMPD3, USP35, NME7, NEGR1, PRIMPOL, FTSJ3, SERPINA1, IRF2BP2, NCK2, MIS18BP1, ANKDD1A, TAGAP, TGFBR2,
RPL22L1, RSBN1L, CHST12, LPAR1, ITGA4, AFF1, GLUL, LAIR2, ATP2B4, PPARD, TP53BP2, MEMO1, APBB1IP, IKBKE, DUSP10, EMILIN1, ZNF710, DAGLB, BICD1, MALSU1, RESF1, SAMSN1, ABHD3, SLC16A14, FTH1,
PRDM5, SP100, PLEK, UBASH3B, TXNRD1, CNKSR3, GFI1, SMAD3, PPM1M, SIK3, EDEM1, HENMT1, RHOH, PPP6R3, DGKG, LSM4, ADAM8, ZNF706, GRK2, XXYLT1, MMP28, CASP8, WRNIP1, TRIP4, DISC1,
USP34, VAV1, RAB27A, NUP210, TMBIM4, PDE8B, ATP5PD, UGCG, PAK1, RASSF2, PTGS2, TTC7A, PYGL, CEACAM3, MGAT4A, NMUR1, FPGT-TNNI3K, LYST, ESYT2, BAALC, PI4KA, CHSY1, WDR70, PRRC2B, SLC38A10,
SLC20A1, PIP4K2A, DYRK1A, CD38, ACOT11, ETHE1, MXD3, RNF168, NHSL2, PKIB, RASSF4, PSMB7, SPN, RPS6KA2, INPP5D, ARHGEF7, SYT15B, ITFG1, ZMIZ1, TSNAX, FKBP9, PCTP, TFDP2, DEPTOR, SFXN5,
RNF144A, CUL2, RGCC, EFNB2, MYL12A, CD244, CD200, SCUBE1, SYCE2, ATP13A2, CRACD, CD69, MEGF9, CLEC4E, SRSF5, MEGF6, LHX6, MTHFD1L, GRK6, CUX1, PIM1, ZNF280D, MACF1, MAN2A2, GGTA1,
SNX30, NLRP3, SRD5A3, CASS4, STAT3, ABR, SPEF2, BMS1, MYH9, ZCCHC24, LCMT1, APBB2, RNF149, ID2, NR1D1, SSBP3, CEBPE, CIDEB, DCTN4, LCP1, RPS9, VMP1, MAX, EPC2, NCOR2,
RAB31, RUNX1, FAM117A, TRABD, RARA, ZFP36L2, ITPR2, DHRS7, ATP2A2, SLC12A7, WDR74, MDM4, PHACTR1, SLC25A19, S100B, BCL2, SIPA1L2, IKZF1, SSX2IP, KCNQ5, ADCY7, PLEKHB2, PPM1B, MLLT10, ICOSLG,
PAG1, RFT1, KLF2, TREML2, TUBGCP2, TESC, JMJD6, UBE2E1, COL14A1, PTK2B, TOMT, SORL1, PLCH1, ARSG, KAT8, GTF2IRD2B, LMTK2, DAGLA, MEX3B, CITED2, FNBP1, CFLAR, TMEM53, ARRDC2, RHBDF2,
CD79A, NDRG1, RUMY4, POLE, LMBR1, BCR, ZFP36L1, KCTD6, DNAJB6, PRAG1, MGAT1, KLC1, DCPS, NIBAN2, TWSG1, GNAQ, ACSF3, WASF1, GBE1, GALNT2, CD34, DENND10P1, NUDT5, TBCD

Set: PMC4487811-mmc3.xlsx-siRE Enriched geneLists-siRE Occupancy Pattern Gene Lists After RUNX1 ETO Knock Down
Study: PMC4487811
